# nuclear type mitochondrial complex I deficiency 4

Organism: Xenopus laevis
Source: Alliance of Genome Resources disease annotations
Evidence codes: IEA electronic annotation

A nuclear type mitochondrial complex I deficiency that has material basis in homozygous or compound heterozygous mutation in the NDUFV1 gene on chromosome 11q13.2.

Associated genes (1):
- ndufv1.L (NADH:ubiquinone oxidoreductase core subunit V1 L homeolog): implicated via orthology, IEA based on NDUFV1 (Hsa)

Identifier: DOID:0112082
Synonyms: MC1DN4; NDUFV1-related condition; NDUFV1-related disorder; NDUFV1-related disorders
Parent terms: is a autosomal recessive disease; is a nuclear type mitochondrial complex I deficiency
